Toenail dysplasia
Homo sapiens, DisGeNET, all sources

UMLS: C3276623
Class: Finding

Score 0.1 to 0.3 (13):
- EVC (EvC ciliary complex subunit 1)
- FLT4 (fms related receptor tyrosine kinase 4)
- VEGFC (vascular endothelial growth factor C)
- TP63 (tumor protein p63)
- SOX18 (SRY-box transcription factor 18)
- GJC2 (gap junction protein gamma 2)
- TBC1D24 (TBC1 domain family member 24)
- ASXL3 (ASXL transcriptional regulator 3)
- SHANK3 (SH3 and multiple ankyrin repeat domains 3)
- NACC1 (nucleus accumbens associated 1)
- EVC2 (EvC ciliary complex subunit 2)
- EOGT (EGF domain specific O-linked N-acetylglucosamine transferase)
- BHLHA9 (basic helix-loop-helix family member a9)
